regulation of smooth muscle contraction
Macaca mulatta, Gene Ontology annotations

Any process that modulates the frequency, rate or extent of smooth muscle contraction.

Identifier: GO:0006940
Parent terms: is a regulation of muscle contraction
Regulates: regulates smooth muscle contraction
Child terms with annotated genes: regulation of vascular associated smooth muscle contraction (7); negative regulation of smooth muscle contraction (7); positive regulation of smooth muscle contraction (18); regulation of uterine smooth muscle contraction (6); regulation of gastro-intestinal system smooth muscle contraction (1)
Aspect: biological process
Evidence codes: IBA biological aspect of ancestor; IEA electronic annotation

Genes annotated directly (2):
- CHRM2 (cholinergic receptor muscarinic 2): involved in, IBA
- CHRM3 (cholinergic receptor muscarinic 3): involved in, IBA

Genes annotated directly: involved in, IEA (6):
- ADRB2 (adrenoceptor beta 2)
- TACR2 (tachykinin receptor 2)
- ADRA2B (adrenoceptor alpha 2B)
- NMU (neuromedin U)
- ADRA2A (adrenoceptor alpha 2A)
- ADRA2C (adrenoceptor alpha 2C)

Further genes annotated to more specific terms (28):
DOCK5 SETD3 EDN3 EDN2 RGS2 PRKG1 SPX UTS2R ZDHHC21 EDN1 SPHK1 MYOCD TACR1 GPER1 DOCK4 PROK2 ADRA1A OXT OXGR1 SRF F2R INS CTTN ATP2B1 ADRB3
CALHM5 SOD1 OXTR
